Organism: Homo sapiens
Source: CellMarker 2.0
Tissue: Bone marrow
Condition: Hepatocellular Carcinoma

Marker genes (1):
- FUT4 (fucosyltransferase 4): reported as CD15; experiment (PMID 32497024)

Cell type: Granulocyte, Bone marrow, Hepatocellular Carcinoma
Cell Ontology: CL:0000094
Papers: Myeloid signature reveals immune contexture and predicts the prognosis of hepatocellular carcinoma. The Journal of clinical investigation 2020 (PMID 32497024)
